SUMO polymer binding
Sus scrofa, Gene Ontology annotations

Binding to a polymer of the small ubiquitin-like protein SUMO.

Identifier: GO:0032184
Synonyms: Smt3 polymer binding
Parent terms: is a SUMO binding
Aspect: molecular function
Evidence codes: IEA electronic annotation

Genes annotated directly (2):
- SOBP (sine oculis binding protein homolog): enables, IEA
- RNF4 (ring finger protein 4): enables, IEA
